# GOBP_REGULATION_OF_URINE_VOLUME

Organism: Homo sapiens
Source: MSigDB 2026.2.Hs, GO biological process

regulation of urine volume

Members (17):
- ADM2 (adrenomedullin 2)
- GNAI2 (G protein subunit alpha i2)
- OXT (oxytocin/neurophysin I prepropeptide)
- ADCY6 (adenylate cyclase 6)
- NPR1 (natriuretic peptide receptor 1)
- BTC (betacellulin)
- NPR3 (natriuretic peptide receptor 3)
- INPP5K (inositol polyphosphate-5-phosphatase K)
- TRPV5 (transient receptor potential cation channel subfamily V member 5)
- HYAL2 (hyaluronidase 2)
- EDNRB (endothelin receptor type B)
- AVPR2 (arginine vasopressin receptor 2)
- HAS2 (hyaluronan synthase 2)
- ADORA2A (adenosine A2a receptor)
- ADM5 (adrenomedullin 5 (putative))
- ADM (adrenomedullin)
- NPPB (natriuretic peptide B)

Exact source: GO:0035809
